Organism: Sus scrofa
Source: miEAA, miRBase Seed family mature

microRNAs (1):
ssc-miR-9825-5p

microRNA set: GGUGGAU
